# methotrexate TTD 00009239

Organism: Homo sapiens
Source: Enrichr library DSigDB
Set type: genes related to a drug: targets, kinase assay hits, perturbation signatures and literature links
Resource: http://tanlab.ucdenver.edu/DSigDB/DSigDBv1.0/

Genes (28):
APEX1, CYP1A2, CYP2C19, CYP2C9, CYP2D6, CYP3A4, DHFR, EHMT2, HSD17B10, IDH1, KLK7, MDM2, MDM4, MPHOSPH8, NCOA1, NCOA3, NFE2L2, NR1H4, NR5A1, NR5A2, PDF, POLB, POLH, POLI, PPARG,
TDP1, TNFRSF10B, VDR
